# ZSCAN5B (zinc finger and SCAN domain containing 5B)

Organism: Homo sapiens
Source: ChEA3 tissue library, adipose
Content: genes co-expressed with the factor in samples of this tissue

Co-expressed genes (300):
PRSS56, NEUROG1, OR10H5, NOC2LP2, SIGLEC29P, LACTBL1, IFNL3, OR7G2, OR51V1, SIGLEC31P, AC124944.4, OR2AT2P, RP11-61F5.1, RP11-424E7.3, OR14J1, TBC1D21, RP11-605F14.2, FOXG1, MTND3P17, OR5F1, KCNN1, SPDYE14, UBTFL2, RP11-98H4.1, NUTM1,
USP17L13, RPS27P20, LCN9, OR8B8, OPN1MW2, RP11-742D12.1, ZNF70P1, SPANXN2, SLC25A5P4, WASF5P, OR7E129P, RTL4, OR13D2P, KRTAP10-9, KRT3, OR4Q2, OR4D8P, GPR3, RP11-305F5.2, KRT16P3, CTB-88F18.2, RPL7L1P13, KLK6, TP53TG3HP, RP11-570L14.1,
MTCYBP8, PIANP, ABCD1P2, PHOX2B, GOLGA8UP, AF013593.1, IQCF6, GUCA2B, OR7E121P, SPATA31E2P, H2BC27P, PRM1, PLCE1P1, RP1-191J18.65, PRR19, CABP2, IGFL1, SPANXN5, HM190170.1, RIIAD1, ST6GALNAC2P1, FIMP1, PHB1P11, OR4D9, RCC2P3,
SSX4, SSX4B, MAGEC3, RPL13AP20, OR4K11P, FUNDC2P2, RPL39L, CACNG7, FAM27E4, AC023491.2, LILRP1, ECEL1P1, RP11-1223D19.5, NXPE2P1, BASP1P1, RP11-798K23.3, RP11-285M22.2, BSX, VN1R69P, CERS1, LRFN2, CT45A9, CT45A8, FSCN3, SPRED3,
NXPH1, OR1AA1P, ANKRD60, KLF2P1, C20orf144, AC005040.3, ARL2BPP10, RPL12P40, OR5M12P, ESPNP, MED15P1, HNRNPA3P6, HSPB9, CACNG5, RP11-358N4.3, OR1F2P, OR4A16, PRR21, TBC1D3P2, COL11A2P1, OR7E145P, LPA, RP11-147B8.4, DNAAF3, OR2AP1,
STAC2, RSPH6A, RP11-25D10.1, FAM166AP6, EIF4A1, MED15P5, IGKV2-10, DLL3, BPIFA2, FOXO6, TCERG1L, AB019438.66, IGHV3-33-2, GRAMD4P4, TAS1R2, RP11-1099M24.8, KLK3, OR8D2, PCNPP2, SPATA31D3, RP5-905H7.7, DMBX1, ZNF90P2, BNIP3P6, RP11-209M4.1,
VAX1, OR52L2P, MGAT2P1, EEF1DP6, AC226150.3, RP11-670N15.2, CTD-3051L14.13, OR8G2P, RP1-172N19.4, KLF2P4, CTB-14A14.2, AC018865.5, RSPH10B2, OR2T4, RP11-466P24.5, BPIFB3, GABRQ, UPK2, AP000705.6, AC105342.1, RP1-62D2.4, RP11-589M2.1, FAM86JP, LRTM2, ELMOD1,
MTCO2P18, RP11-439M15.1, AF146191.8, RAC1P9, KRTAP15-1, STRA6, OR6C4, CYP2G2P, RP11-335F8.2, HTR1A, POTEA, RBMY2OP, RP11-146F11.2, LL22NC03-22A12.9, KRT8P30, OR6C3, SPATA31E1, OR8L1P, SPATA19, SMIM11P1, KCND1, RP11-123J14.4, TAS2R38, RP11-3L10.3, OR6C72P,
DGAT2L7P, OPTC, OR52M1, NTAN1P3, RPL30P10, ETV4, RP11-173M1.3, SLC25A20P1, RPSAP46, GTF2IP6, CTD-2272G21.3, CFAP77, RP11-15D14.1, OR51H1, RP5-1097F14.1, AC024162.2, MUCL3, RPSAP71, CT476828.20, TRUB2, LHX3, RP11-51L5.4, IFNL2, RPL23AP78, PANO1,
CYP2A7P1, HOMER2P2, RP11-795A2.3, HNRNPABP1, UQCRHP4, OR5BB1P, C3P1, CYP2A13, DNAJB8, OR2Y1, OR7A10, KRT17P4, RP11-104H15.12, NPB, KRT18P23, TMEM145, HRH3, LARP7P4, TLCD3B, H2AC9P, RAB36, CTB-47B8.5, OR56A5, CTC-224D3.1, AC005336.5,
HMGB1P38, RP11-169L17.5, SLC20A1P2, POLR3K, CTB-60B18.15, TONSL, RP5-905H7.6, FZD9, SLC12A3, SDR42E1P1, RP11-769N21.2, STOML1, AC092601.1, GLULP3, OR2T11, MTND2P7, AC009474.1, TUBB4A, OR6B3, RP11-189G24.2, USP17L9P, RUFY4, PLA2G2E, CTBP2P1, RP11-1137G4.5,
LHFPL4, ACTL7B, MYADML, AC018880.1, ZIC3, IGKV3OR22-2, RP11-160N1.8, RP11-638O6.1, GJA10, RP11-315O8.1, SKP1P3, CH17-60O17.1, RP11-613G13.1, ICAM5, IGDCC3, RP11-133N21.12, RPL7L1P11, KIR3DL3, PAICS, ZNF652P1, RP11-655G22.2, AGXT, EIF4E1B, LL0XNC01-16G2.1, HYAL6P
